early infantile epileptic encephalopathy
Homo sapiens, GenCC gene-disease validity submissions

Identifier: MONDO:0016021

Genes (1):
- GAD1 (glutamate decarboxylase 1): definitive (autosomal recessive, ClinGen) PMID:1549570 PMID:9177246
